betamethasone CTD 00005504
Homo sapiens, Enrichr library DSigDB

Set type: genes related to a drug: targets, kinase assay hits, perturbation signatures and literature links
Resource: http://tanlab.ucdenver.edu/DSigDB/DSigDBv1.0/

Genes (17):
VEGFA CCL4 AR CCL2 HPGD CXCL8 NR3C1 GALR3 CFTR AHR HSD11B2 IL1B NR3C2 FXN CCL3 EGR1 NFE2L2
